Organism: Mus musculus
Source: Alliance of Genome Resources disease annotations
Evidence codes: IEA electronic annotation

Associated genes (25):
- Ltc4s (leukotriene C4 synthase): implicated via orthology, IEA based on LTC4S (Hsa)
- H2-Ab1 (histocompatibility 2, class II antigen A, beta 1): implicated via orthology, IEA based on HLA-DQB1 (Hsa)
- H2-Eb2 (histocompatibility 2, class II antigen E beta2): implicated via orthology, IEA based on HLA-DRB1 (Hsa), HLA-DRB3 (Hsa), HLA-DRB4 (Hsa)
- H2-Eb1 (histocompatibility 2, class II antigen E beta): implicated via orthology, IEA based on HLA-DRB1 (Hsa), HLA-DRB3 (Hsa), HLA-DRB4 (Hsa)
- Tbxa2r (thromboxane A2 receptor): implicated via orthology, IEA based on TBXA2R (Hsa)
- Cacng6 (calcium channel, voltage-dependent, gamma subunit 6): implicated via orthology, IEA based on CACNG6 (Hsa)
- Ptgdr2 (prostaglandin D2 receptor 2): implicated via orthology, IEA based on PTGDR2 (Hsa)
- Cysltr2 (cysteinyl leukotriene receptor 2): implicated via orthology, IEA based on CYSLTR2 (Hsa)
- Tap2 (transporter 2, ATP-binding cassette, sub-family B (MDR/TAP)): implicated via orthology, IEA based on TAP2 (Hsa)
- Alox5 (arachidonate 5-lipoxygenase): implicated via orthology, IEA based on ALOX5 (Hsa)
- Ptgir (prostaglandin I receptor (IP)): implicated via orthology, IEA based on PTGIR (Hsa)
- Spink5 (serine peptidase inhibitor, Kazal type 5): implicated via orthology, IEA based on SPINK5 (Hsa)
- Tbx21 (T-box 21): implicated via orthology, IEA based on TBX21 (Hsa)
- Cysltr1 (cysteinyl leukotriene receptor 1): marker via orthology, IEA based on CYSLTR1 (Hsa)
- Ptger3 (prostaglandin E receptor 3 (subtype EP3)): implicated via orthology, IEA based on PTGER3 (Hsa)
- Ptgfr (prostaglandin F receptor): implicated via orthology, IEA based on PTGFR (Hsa)
- Ptger4 (prostaglandin E receptor 4 (subtype EP4)): marker via orthology, IEA based on PTGER4 (Hsa)
- Ptgs2 (prostaglandin-endoperoxide synthase 2): marker via orthology, IEA based on PTGS2 (Hsa)
- Ptgdr (prostaglandin D receptor): implicated via orthology, IEA based on PTGDR (Hsa)
- Hspa1b (heat shock protein family A (Hsp70) member 1B): implicated via orthology, IEA based on HSPA1B (Hsa)
- Ccr3 (C-C motif chemokine receptor 3): marker via orthology, IEA based on CCR3 (Hsa)
- Il4 (interleukin 4): implicated via orthology, IEA based on IL4 (Hsa)
- Fancc (Fanconi anemia, complementation group C): implicated via orthology, IEA based on FANCC (Hsa)
- H2-Aa (histocompatibility 2, class II antigen A, alpha): implicated via orthology, IEA based on HLA-DQA1 (Hsa)
- Ptger2 (prostaglandin E receptor 2 (subtype EP2)): implicated via orthology, IEA based on PTGER2 (Hsa)

Further genes annotated to more specific terms (1):
Nos2

Disease: aspirin-induced respiratory disease
An intrinsic asthma that is characterized by severe and prolonged airway obstruction after the ingestion of aspirin or other non-steroidal anti-inflammatory drugs.
Identifier: DOID:0080822
Synonyms: AERD; aspirin exacerbated respiratory disease; aspirin-induced asthma; Aspirin Induced Asthmas; Aspirin Induced Asthma Syndrome; Aspirin-Induced Asthma Syndromes
Parent terms: is a drug allergy; is a intrinsic asthma
Child terms with annotated genes: asthma, nasal polyps, and aspirin intolerance (3)
